# abnormal humerus morphology

Organism: Mus musculus
Source: Mouse Genome Informatics, Mammalian Phenotype annotations of single-gene genotypes

any structural anomaly of the bone of the forelimb that articulates with the scapula above and the radius and ulna below

Genes whose perturbation gives this phenotype (44):
- Bmp5 (bone morphogenetic protein 5): Bmp5<se>/Bmp5<se> PMID:24539717
- Ccd (cleidocranial dysplasia): Ccd/Ccd<+> PMID:8270769
- Cdkn1c (cyclin dependent kinase inhibitor 1C): Cdkn1c<tm1Kat>/Cdkn1c<tm1Kat> PMID:10731669
- Cibar1 (CBY1 interacting BAR domain containing 1): Cibar1<tm1b(KOMP)Wtsi>/Cibar1<tm1b(KOMP)Wtsi> PMID:30395363
- Col1a1 (collagen, type I, alpha 1): Col1a1<tm1(hs1473-PITX1)Smun>/Col1a1<+> PMID:23022097
- Col9a2 (collagen, type IX, alpha 2): Col9a2<tm1b(EUCOMM)Wtsi>/Col9a2<tm1b(EUCOMM)Wtsi>
- Cpap (centrosome assembly and centriole elongation protein): Cpap<tm1a(EUCOMM)Wtsi>/Cpap<tm1a(EUCOMM)Wtsi> PMID:23166506; Cpap<tm1a(EUCOMM)Wtsi>/Cpap<tm1a(EUCOMM)Wtsi>
- Cyp27b1 (cytochrome P450, family 27, subfamily b, polypeptide 1): Cyp27b1<tm1b(EUCOMM)Hmgu>/Cyp27b1<tm1b(EUCOMM)Hmgu>
- Duoxa2 (dual oxidase maturation factor 2): Duoxa2<tm1b(KOMP)Wtsi>/Duoxa2<tm1b(KOMP)Wtsi>
- Dusp3 (dual specificity phosphatase 3 (vaccinia virus phosphatase VH1-related)): Dusp3<tm1a(KOMP)Wtsi>/Dusp3<tm1a(KOMP)Wtsi>
- Fbf1 (Fas binding factor 1): Fbf1<tm1a(EUCOMM)Wtsi>/Fbf1<tm1a(EUCOMM)Wtsi>
- Fbn2 (fibrillin 2): Fbn2<em1(IMPC)Rbrc>/Fbn2<em1(IMPC)Rbrc>
- Fgf9 (fibroblast growth factor 9): Fgf9<Eks>/Fgf9<Eks> PMID:12140681
- Fgfr3 (fibroblast growth factor receptor 3): Fgfr3<tm1Dor>/Fgfr3<tm1Dor> PMID:8630492
- Foxc1 (forkhead box C1): Foxc1<tm1Blh>/Foxc1<tm1Blh> PMID:9635428
- Gsc (goosecoid homeobox): Gsc<tm1Pgr>/Gsc<tm1Pgr> PMID:9533949
- Hoxc8 (homeobox C8): Hoxc8<tm1Phb>/Hoxc8<tm1Phb> PMID:11311170
- Hspg2 (perlecan (heparan sulfate proteoglycan 2)): Hspg2<tm1Rdgr>/Hspg2<tm1Rdgr> PMID:17213231
- Ihh (Indian hedgehog): Ihh<tm1Amc>/Ihh<tm1Amc> PMID:10465785
- Lrrk1 (leucine-rich repeat kinase 1): Lrrk1<tm1b(KOMP)Wtsi>/Lrrk1<tm1b(KOMP)Wtsi>
- Morc2a (microrchidia 2A): Morc2a<em1(IMPC)Wtsi>/Morc2a<em1(IMPC)Wtsi>
- Npat (nuclear protein in the AT region): Npat<tm1b(EUCOMM)Wtsi>/Npat<tm1b(EUCOMM)Wtsi>
- Nsun2 (NOL1/NOP2/Sun domain family member 2): Nsun2<tm1a(EUCOMM)Wtsi>/Nsun2<tm1a(EUCOMM)Wtsi>; Nsun2<tm1a(EUCOMM)Wtsi>/Nsun2<tm1a(EUCOMM)Wtsi> PMID:24652767
- Pax1 (paired box 1): Pax1<un-i>/Pax1<un-i> PMID:16093716
- Pgr (progesterone receptor): Pgr<tm1Bwo>/Pgr<tm1Bwo> PMID:18276762
- Rala (Ras like proto-oncogene A): Rala<tm1a(EUCOMM)Wtsi>/Rala<tm1a(EUCOMM)Wtsi>
- Ror2 (receptor tyrosine kinase-like orphan receptor 2): Ror2<tm1Gdy>/Ror2<tm1Gdy> PMID:10700181
- Rpl38 (ribosomal protein L38): Rpl38<Ts>/Rpl38<+>
- Runx2 (runt related transcription factor 2): Runx2<tm1Mjo>/Runx2<+> PMID:9182764; Runx2<tm1Mjo>/Runx2<tm1Mjo> PMID:10072783; Runx2<em1(IMPC)Rbrc>/Runx2<+>
- Shh (sonic hedgehog signaling molecule): Shh<tm1Chg>/Shh<tm1Chg> PMID:8837770
- Sik3 (SIK family kinase 3): Sik3<tm1a(EUCOMM)Hmgu>/Sik3<tm1a(EUCOMM)Hmgu>
- Smpd3 (sphingomyelin phosphodiesterase 3, neutral): Smpd3<fro>/Smpd3<fro> PMID:8456819
- Snapc4 (small nuclear RNA activating complex, polypeptide 4): Snapc4<tm1a(KOMP)Wtsi>/Snapc4<+>
- Sox9 (SRY (sex determining region Y)-box 9): Sox9<tm1.1Gsr>/Sox9<+> PMID:11857796
- Sp8 (trans-acting transcription factor 8): Sp8<tm1Aman>/Sp8<tm1Aman> PMID:14597661
- Sparc (secreted acidic cysteine rich glycoprotein): Sparc<tm1a(EUCOMM)Wtsi>/Sparc<tm1a(EUCOMM)Wtsi>
- stm (stumpy): stm/stm PMID:641946
- Tbx15 (T-box 15): Tbx15<tm1Akis>/Tbx15<tm1Akis> PMID:15652702
- Tent5a (terminal nucleotidyltransferase 5A): Tent5a<m1Mhda>/Tent5a<m1Mhda> PMID:26803617; Tent5a<em1(IMPC)Ccpcz>/Tent5a<em1(IMPC)Ccpcz>
- Tgfb2 (transforming growth factor, beta 2): Tgfb2<tm1Doe>/Tgfb2<tm1Doe> PMID:9217007
- Timp1 (tissue inhibitor of metalloproteinase 1): Timp1<tm1b(EUCOMM)Hmgu>/Y
- Tram2 (translocating chain-associating membrane protein 2): Tram2<tm1a(KOMP)Wtsi>/Tram2<tm1a(KOMP)Wtsi>
- Trp63 (transformation related protein 63): Trp63<tm2Brd>/Trp63<tm2Brd> PMID:10227293; Trp63<tm1Brd>/Trp63<tm1Brd> PMID:10227293
- Wnt7a (WNT family member 7A): Wnt7a<px-2J>/Wnt7a<px-2J>

Further genes annotated to more specific terms (52):
Acan Adamts17 Amer1 Bmper Bpnt2 Cacna1s Cbs Col2a1 Csgalnact1 Dym Evc Evc2 Fgf10 Gdf5 Gli2 Gli3 Hoxd9 Ift172 Il6st Inpp4b Kdm6b Lep Mmp14 Mmp16 Nabp2
Nbr1 Nipbl Npr2 Ostm1 Pappa2 Pax8 Pbxip1 Pds5b Phex Phospho1 Pkdcc Postn Prkg2 Pthlh Runx3 Scx Slc10a7 Socs2 Stac3 tch Tgfbr3 Tnni2 Vkorc1 Wdr4 Wnt5a
Xylt1 Zfhx4

Identifier: MP:0005296
Parent terms: is a abnormal forelimb stylopod morphology; is a abnormal limb long bone morphology
Child terms with annotated genes: long humerus (3); short humerus (51); absent humerus (2); abnormal deltoid tuberosity morphology (20); bowed humerus (6); decreased diameter of humerus (2); increased diameter of humerus (7); decreased bone mineral density of humerus (2)
